# Systemic-onset juvenile idiopathic arthritis ORPHA:85414

Organism: Homo sapiens
Source: Enrichr library Orphanet Augmented 2021
Set type: genes associated with a disease
Resource: http://www.orphadata.org/

Genes (104):
- SERPINB8 (serpin family B member 8)
- ZFP36 (ZFP36 zinc finger CCCH-type)
- LGALS3 (galectin 3)
- RNH1 (ribonuclease/angiogenin inhibitor 1)
- CD68 (CD68 molecule)
- ANXA5 (annexin A5)
- IER3 (immediate early response 3)
- PLAUR (plasminogen activator, urokinase receptor)
- LGALS1 (galectin 1)
- GADD45B (growth arrest and DNA damage inducible beta)
- TAP1 (transporter 1, ATP binding cassette subfamily B member)
- TYMP (thymidine phosphorylase)
- CDKN1A (cyclin dependent kinase inhibitor 1A)
- SCO2 (synthesis of cytochrome C oxidase 2)
- GBP1 (guanylate binding protein 1)
- ISG15 (ISG15 ubiquitin like modifier)
- PSMB10 (proteasome 20S subunit beta 10)
- IL15RA (interleukin 15 receptor subunit alpha)
- ARPC1B (actin related protein 2/3 complex subunit 1B)
- CCL8 (C-C motif chemokine ligand 8)
- NFKBIA (NFKB inhibitor alpha)
- COXFA4L3 (cytochrome c oxidase associated subunit FA4L3)
- PTGS2 (prostaglandin-endoperoxide synthase 2)
- ZC3H12A (zinc finger CCCH-type containing 12A)
- SERPINB2 (serpin family B member 2)
- ADPRH (ADP-ribosylarginine hydrolase)
- CXCL8 (C-X-C motif chemokine ligand 8)
- TCIRG1 (T cell immune regulator 1, ATPase H+ transporting V0 subunit a3)
- CXCL10 (C-X-C motif chemokine ligand 10)
- RHOG (ras homolog family member G)
- S100A11 (S100 calcium binding protein A11)
- IL6 (interleukin 6)
- CTSB (cathepsin B)
- NFKBIE (NFKB inhibitor epsilon)
- ADAMDEC1 (ADAM like decysin 1)
- RNASEK (ribonuclease K)
- UNC93B1 (unc-93B1 regulator of TLR signaling)
- SLC15A3 (solute carrier family 15 member 3)
- CXCL1 (C-X-C motif chemokine ligand 1)
- LACC1 (laccase domain multifunctional purine nucleosidase 1)
- IFI6 (interferon alpha inducible protein 6)
- ENG (endoglin)
- HLA-DRB1 (major histocompatibility complex, class II, DR beta 1)
- ELOVL1 (ELOVL fatty acid elongase 1)
- JUNB (JunB proto-oncogene, AP-1 transcription factor subunit)
- ATP6V0E1 (ATPase H+ transporting V0 subunit e1)
- SQOR (sulfide quinone oxidoreductase)
- CCL2 (C-C motif chemokine ligand 2)
- ICAM1 (intercellular adhesion molecule 1)
- CCL7 (C-C motif chemokine ligand 7)
- BCL2A1 (BCL2 related protein A1)
- RELB (RELB proto-oncogene, NF-kB subunit)
- TSPO (translocator protein)
- CASP1 (caspase 1)
- SLAMF8 (SLAM family member 8)
- BCL3 (BCL3 transcription coactivator)
- MYDGF (myeloid derived growth factor)
- CTSD (cathepsin D)
- NPC2 (NPC intracellular cholesterol transporter 2)
- MMP19 (matrix metallopeptidase 19)
- PDCD1LG2 (programmed cell death 1 ligand 2)
- PSMB8 (proteasome 20S subunit beta 8)
- GRN (granulin precursor)
- CSTB (cystatin B)
- NFKB2 (nuclear factor kappa B subunit 2)
- DHX58 (DExH-box helicase 58)
- TNIP2 (TNFAIP3 interacting protein 2)
- CXCL3 (C-X-C motif chemokine ligand 3)
- HMOX1 (heme oxygenase 1)
- LAP3 (leucine aminopeptidase 3)
- EBI3 (Epstein-Barr virus induced 3)
- CIB1 (calcium and integrin binding 1)
- MGAT1 (alpha-1,3-mannosyl-glycoprotein 2-beta-N-acetylglucosaminyltransferase)
- CCL4L2 (C-C motif chemokine ligand 4 like 2)
- CXCL2 (C-X-C motif chemokine ligand 2)
- TNIP1 (TNFAIP3 interacting protein 1)
- IL1B (interleukin 1 beta)
- SCAMP2 (secretory carrier membrane protein 2)
- CCL3 (C-C motif chemokine ligand 3)
- MSC (musculin)
- NFKB1 (nuclear factor kappa B subunit 1)
- CAPG (capping actin protein, gelsolin like)
- TICAM1 (TIR domain containing adaptor molecule 1)
- CTSZ (cathepsin Z)
- NINJ1 (ninjurin 1)
- IL4I1 (interleukin 4 induced 1)
- CCL20 (C-C motif chemokine ligand 20)
- LY96 (lymphocyte antigen 96)
- SH3BGRL3 (SH3 domain binding glutamate rich protein like 3)
- EHD4 (EH domain containing 4)
- NR1H2 (nuclear receptor subfamily 1 group H member 2)
- CIMAP1B (ciliary microtubule associated protein 1B)
- JOSD2 (Josephin domain containing 2)
- RHBDF2 (rhomboid 5 homolog 2)
- MIF (macrophage migration inhibitory factor)
- IFI35 (interferon induced protein 35)
- IL4R (interleukin 4 receptor)
- STX4 (syntaxin 4)
- CD274 (CD274 molecule)
- IFI30 (IFI30 lysosomal thiol reductase)
- TNFAIP3 (TNF alpha induced protein 3)
- MT2A (metallothionein 2A)
- MVP (major vault protein)
- ETHE1 (ETHE1 persulfide dioxygenase)
